Organism: Homo sapiens
Source: miEAA, miRPathDB GO Biological process mature

microRNAs (12):
- hsa-miR-105-5p
- hsa-miR-199a-5p
- hsa-miR-200a-3p
- hsa-miR-200c-3p
- hsa-miR-27a-3p
- hsa-miR-29b-3p
- hsa-miR-302b-5p
- hsa-miR-302d-5p
- hsa-miR-324-5p
- hsa-miR-331-3p
- hsa-miR-378a-3p
- hsa-miR-9-5p

microRNA set: regulation of stem cell differentiation
